Relations of Saccharomyces cerevisiae PNO1 in curated interaction databases, through Pathway Commons

PNO1 interacts with BMS1 (IntAct) [PMID 10684247, 16429126]; CDC7 (IntAct) [PMID 16554755]; CTR9 (IntAct) [PMID 10684247]; EMG1 (IntAct) [PMID 16429126]; ESF1 (IntAct) [PMID 16429126]; FAF1 (IntAct/BioGRID) [PMID 16762320]; GBP2 (IntAct) [PMID 16429126]; GLE1 (IntAct) [PMID 10684247]; HAS1 (IntAct) [PMID 10684247]; IMP3 (IntAct) [PMID 16429126]; IMP4 (IntAct) [PMID 16429126]; KRI1 (IntAct) [PMID 16429126]; KRR1 (IntAct) [PMID 10684247, 16429126]; LTV1 (IntAct/BioGRID) [PMID 16429126, 22770215, 25294836, 29155690]; NDC1 (IntAct) [PMID 10684247]; NOB1 (IntAct/BioGRID) [PMID 12628929, 16429126, 21075849, 25294836, 25474739]; NOC4 (IntAct/BioGRID) [PMID 10684247, 16429126, 22431976, 25144938, 27929371, 29361028]; NOP14 (IntAct) [PMID 10684247, 16429126]; NOP16 (IntAct) [PMID 10684247]; NOP56 (IntAct) [PMID 16429126]; NOP58 (IntAct/BioGRID) [PMID 16429126, 21558325]; NSA2 (IntAct) [PMID 10684247]; NUP133 (IntAct) [PMID 10684247]; NUP188 (IntAct) [PMID 10684247]; NUP85 (IntAct) [PMID 10684247].
PNO1 interacts with OLA1 (IntAct) [PMID 10684247]; PWP2 (IntAct/BioGRID) [PMID 16429126]; RCL1 (IntAct) [PMID 16429126]; RGP1 (IntAct) [PMID 16429126]; RIC1 (IntAct) [PMID 16429126]; RPF2 (IntAct) [PMID 23788678]; RPL27A (IntAct) [PMID 16429126]; RPL30 (IntAct) [PMID 16429126]; RPL36A (IntAct) [PMID 16429126]; RPS13 (IntAct) [PMID 16429126]; RPS17A (IntAct) [PMID 16429126]; RPS17B (IntAct) [PMID 16429126]; RPS3 (IntAct) [PMID 16429126]; RPS5 (IntAct) [PMID 16429126]; RRP12 (IntAct/BioGRID) [PMID 16429126, 25474739]; RRP9 (IntAct) [PMID 16429126]; SNU13 (IntAct) [PMID 10684247]; TCP1 (IntAct) [PMID 16554755]; TIF1 (IntAct) [PMID 16429126]; TSR1 (IntAct/BioGRID) [PMID 11805826, 12628929, 16429126, 25294836]; UTP15 (IntAct) [PMID 16429126]; UTP18 (IntAct/BioGRID) [PMID 11805837, 16429126]; UTP20 (IntAct) [PMID 16429126]; UTP4 (IntAct/BioGRID) [PMID 16429126, 22431976]; UTP6 (IntAct) [PMID 16429126].